Organism: Homo sapiens
Source: Enrichr library Rare Diseases AutoRIF ARCHS4 Predictions
Set type: genes associated with a disease
Resource: https://amp.pharm.mssm.edu/geneshot/

Genes (200):
PLD3, TNIP3, CTSZ, GPR42, GPR84, IL1B, CYP27B1, CTSB, ZC3H12A, SGPP2, HAS1, WI2-1896O14.1, MMP9, CD274, IFNB1, NFKBIE, SOD2, GBP1, RIPK1, TNF, TPRA1, DOT1L, ELL, P2RY6, TNFAIP2,
IFIT3, CCRL2, LILRB2, DTX2, LILRB4, BATF2, ABCD1, NFKB2, RP11-12A2.1, MSC, PTGS2, RELB, SERTAD1, INSIG1, NFKB1, EMILIN2, TNFAIP8, CXCL3, SPSB1, CSF3, SLC43A2, SBNO2, GRAMD1A, FTL, SOCS1,
IER3, OSCAR, TOM1, SQOR, ABTB2, FLVCR2, CD40, SLAMF1, METRNL, HEXB, NIPAL4, GLA, OGFR, FUCA1, XXBAC-BPG116M5.17, PIK3R5, LAMP1, IL10, GADD45G, PLAUR, CEBPB, TRIP10, LITAF, PDGFB, ETV3L,
CCL3L3, FCGRT, PFKFB3, LGMN, PXDC1, CCL3, CHST7, PSAP, IRAK2, TICAM1, DUSP5, RNASE1, CLCF1, GSDME, ACP2, CXCL2, VSIG4, C1QA, CCL3L1, IL27, IL6, ANXA5, TRAF1, IL1RN, RNF19B,
SLC43A3, PANX1, OSGIN1, MFSD2A, CREG1, RGL1, LILRB5, OASL, SPHK1, MMP19, ICAM1, SLAMF7, FNIP2, PTPN1, KMO, CASP5, GRN, GADD45B, FFAR3, PPIF, PTX3, CD83, FCAMR, ADORA2A, FTH1,
MAPKAPK2, CCL2, TMEM51, C1QC, RAB7B, CMPK2, CD163, STAB1, NEURL3, PML, RASL11A, EPOP, HELZ2, CTSL, LACTB, ISG15, RAB20, TSLP, TNIP1, B4GALT5, ITPKC, IFIH1, ADRA2B, MAN2B1, TXN,
GPR132, CXCL8, IFIT2, SEMA6B, CDKN1A, DRAM1, HNRNPM, AMPD3, CYP1B1, SRC, ATF3, ACOD1, CCR5, KCNN4, USP12, MAP2K3, SLC2A6, CH507-9B2.1, SIGLEC1, ARHGEF11, GM2A, COL23A1, RSAD2, BCL3, NINJ1,
PIM3, PILRA, DHX58, SLCO4A1, TRIM25, TNFRSF1B, IL15RA, NECTIN2, ATP13A3, SLC15A3, TNFSF9, CD68, CHMP4B, BCL2A1, TSPAN4, DUSP2, HK2, SOCS3, SERPINB2, FOLR2, NPC2, MAFG, EHD1, CXCL1, COXFA4L3

Gene list: Lateral body wall defect
